# Congenital porphyria

Organism: Homo sapiens
Source: Enrichr library Rare Diseases AutoRIF Gene Lists
Set type: genes associated with a disease
Resource: https://amp.pharm.mssm.edu/geneshot/

Genes (82):
- HLA-B (major histocompatibility complex, class I, B)
- KIN (Kin17 DNA and RNA binding protein)
- FLG (filaggrin)
- UROD (uroporphyrinogen decarboxylase)
- GDF15 (growth differentiation factor 15)
- PCNA (proliferating cell nuclear antigen)
- BOLL (boule RNA binding protein)
- PRKN (parkin RBR E3 ubiquitin protein ligase)
- ALOXE3 (arachidonate epidermal lipoxygenase 3)
- ALDH3A2 (aldehyde dehydrogenase 3 family member A2)
- HAMP (hepcidin antimicrobial peptide)
- AIP (AHR interacting HSP90 co-chaperone)
- MGMT (O-6-methylguanine-DNA methyltransferase)
- CRB3 (crumbs cell polarity complex component 3)
- C5 (complement C5)
- SRD5A2 (steroid 5 alpha-reductase 2)
- CD163 (CD163 molecule)
- MAL (mal, T cell differentiation protein (MAL blood group))
- HEXA (hexosaminidase subunit alpha)
- NF1 (neurofibromin 1)
- VIT (vitrin)
- DSPP (dentin sialophosphoprotein)
- ABHD5 (abhydrolase domain containing 5, lysophosphatidic acid acyltransferase)
- ABCB4 (ATP binding cassette subfamily B member 4)
- ACD (ACD shelterin complex subunit and telomerase recruitment factor)
- EPO (erythropoietin)
- CLPX (caseinolytic mitochondrial matrix peptidase chaperone subunit X)
- SEC23B (SEC23 homolog B, COPII component)
- CD47 (CD47 molecule)
- GATA4 (GATA binding protein 4)
- UROS (uroporphyrinogen III synthase)
- DAP (death associated protein)
- COL1A2 (collagen type I alpha 2 chain)
- TFR2 (transferrin receptor 2)
- MMUT (methylmalonyl-CoA mutase)
- ALAD (aminolevulinate dehydratase)
- HLA-A (major histocompatibility complex, class I, A)
- HP (haptoglobin)
- TPO (thyroid peroxidase)
- PIP (prolactin induced protein)
- ABCB1 (ATP binding cassette subfamily B member 1)
- ERCC5 (ERCC excision repair 5, endonuclease)
- G6PD (glucose-6-phosphate dehydrogenase)
- FERMT1 (FERM domain containing kindlin 1)
- POMC (proopiomelanocortin)
- GPI (glucose-6-phosphate isomerase)
- ADA (adenosine deaminase)
- HMOX1 (heme oxygenase 1)
- LAT (linker for activation of T cells)
- SCD (stearoyl-CoA desaturase)
- COL1A1 (collagen type I alpha 1 chain)
- SP1 (Sp1 transcription factor)
- ITCH (itchy E3 ubiquitin protein ligase)
- CHAD (chondroadherin)
- CPO (carboxypeptidase O)
- ICAM4 (intercellular adhesion molecule 4 (Landsteiner-Wiener blood group))
- ABO (ABO, alpha 1-3-N-acetylgalactosaminyltransferase and alpha 1-3-galactosyltransferase)
- GAPDH (glyceraldehyde-3-phosphate dehydrogenase)
- MC1R (melanocortin 1 receptor)
- CD2 (CD2 molecule)
- C3 (complement C3)
- FECH (ferrochelatase)
- RHO (rhodopsin)
- GATA1 (GATA binding protein 1)
- CPOX (coproporphyrinogen oxidase)
- HMBS (hydroxymethylbilane synthase)
- HJV (hemojuvelin BMP co-receptor)
- COL7A1 (collagen type VII alpha 1 chain)
- TYR (tyrosinase)
- CIC (capicua transcriptional repressor)
- KRT14 (keratin 14)
- MSN (moesin)
- ALAS1 (5'-aminolevulinate synthase 1)
- CA2 (carbonic anhydrase 2)
- AGA (aspartylglucosaminidase)
- ALAS2 (5'-aminolevulinate synthase 2)
- RHAG (Rh associated glycoprotein)
- HFE (homeostatic iron regulator)
- BAD (BCL2 associated agonist of cell death)
- CD34 (CD34 molecule)
- PPOX (protoporphyrinogen oxidase)
- ZMYM3 (zinc finger MYM-type containing 3)
